ubiquitinyl hydrolase activity
Homo sapiens, Harmonizome dataset GO Molecular Function Annotations 2015

Catalysis of the thiol-dependent hydrolysis of an ester, thioester, amide, peptide or isopeptide bond formed by the C-terminal glycine of ubiquitin. (Gene Ontology, GO_0036459)

Link: http://amigo.geneontology.org/amigo/term/GO:0036459
Set type: molecular function

Genes (97):
ATXN3 ATXN3L BAP1 BRCC3 COPS5 CYLD EIF3F JOSD2 MYSM1 OTUB1 OTUB2 OTUD1 OTUD3 OTUD4 OTUD5 OTUD6A OTUD7A OTUD7B OTULIN STAMBP TNFAIP3 TNIP1 UCHL1 UCHL3 UCHL5
UFD1 USP1 USP10 USP11 USP12 USP13 USP14 USP15 USP16 USP17L1 USP17L10 USP17L11 USP17L12 USP17L13 USP17L17 USP17L18 USP17L19 USP17L2 USP17L20 USP17L21 USP17L22 USP17L3 USP17L4 USP17L5 USP17L7
USP17L8 USP18 USP19 USP2 USP20 USP21 USP22 USP24 USP25 USP26 USP27X USP28 USP29 USP3 USP30 USP31 USP32 USP33 USP34 USP35 USP36 USP37 USP38 USP39 USP4
USP40 USP42 USP43 USP44 USP45 USP46 USP47 USP48 USP49 USP5 USP50 USP51 USP53 USP54 USP6 USP7 USP8 USP9X USP9Y VCPIP1 YOD1 ZRANB1
